Organism: Mus musculus
Source: Alliance of Genome Resources curated wild-type expression
Aspect: anatomical structure

Genes expressed here (18):
- Acta2 (actin alpha 2, smooth muscle, aorta): (TS17, immunohistochemistry) PMID:12074562; (TS17, immunohistochemistry) PMID:27956219; 7 more
- Ece1 (endothelin converting enzyme 1): (TS17, RNA in situ) PMID:9649553
- Edn1 (endothelin 1): (TS17, RNA in situ) PMID:9649553; (TS15, RNA in situ) PMID:8575440
- Efna1 (ephrin A1): (TS16, RNA in situ) PMID:9831653; (TS15, RNA in situ) PMID:9831653
- Egfl7 (EGF-like domain 7): (TS17, RNA in situ) PMID:14592969
- Ephb1 (Eph receptor B1): (TS15, RNA in situ) PMID:11403717
- Ephb4 (Eph receptor B4): (TS15, RNA in situ) PMID:11403717
- Foxc1 (forkhead box C1): (TS17, knock-in reporter) PMID:10479458
- Foxc2 (forkhead box C2): (TS17, RNA in situ) PMID:9409679; (TS19, RNA in situ) PMID:9409679
- Glmn (glomulin, FKBP associated protein): (TS17, RNA in situ) PMID:15053987
- Hand2 (heart and neural crest derivatives expressed 2): (TS17, RNA in situ) PMID:8533092
- Hspg2 (perlecan (heparan sulfate proteoglycan 2)): (TS18, immunohistochemistry) PMID:9337134
- Mrtfb (myocardin related transcription factor B): (TS19, knock-in reporter) PMID:15951419
- Myocd (myocardin): (TS17, RNA in situ) PMID:12640126
- Pecam1 (platelet/endothelial cell adhesion molecule 1): (TS15, immunohistochemistry) PMID:8937744; (TS17, immunohistochemistry) PMID:27956219
- Ptprb (protein tyrosine phosphatase receptor type B): (TS17, knock-in reporter) PMID:17360632
- Tagln (transgelin): (TS17, knock-in reporter) PMID:12413905
- Tbx1 (T-box 1): (TS15, RNA in situ) PMID:12223417; (TS15, knock-in reporter) PMID:11971873

Structure: 3rd arch artery
Identifier: EMAPA:16687
Parent terms: part of branchial arch artery
